# protein targeting

Organism: Macaca mulatta
Source: Gene Ontology annotations
Aspect: biological process
Evidence codes: IBA biological aspect of ancestor; IEA electronic annotation

The process of targeting specific proteins to particular regions of the cell, typically membrane-bounded subcellular organelles. Usually requires an organelle specific protein sequence motif.

Genes annotated directly (4):
- AP4M1 (adaptor related protein complex 4 subunit mu 1): involved in, IBA; IEA
- HPS4 (HPS4 biogenesis of lysosomal organelles complex 3 subunit 2): involved in, IBA; IEA
- TRAK1 (trafficking kinesin protein 1): involved in, IBA
- TRAK2 (trafficking kinesin protein 2): involved in, IBA

Genes annotated directly: involved in, IEA (11):
AP1S3, AP4B1, CACNG3, H9H2V1, LAMP2, SEC61G, SORL1, TOMM20, TOMM20L, VPS51, VPS52

Further genes annotated to more specific terms (106):
ANKRD13C, AP3D1, AQP11, BAG6, CHM, CHML, CHMP4B, CLU, EDEM1, GCC2, GET4, GGA3, GNPTAB, GOLGA7, GOLGA7B, GOLPH3, GOLPH3L, H9H5Q1, HACL1, HERPUD1, HGS, HSPA5, HSPA8, IGF2R, LAPTM5,
LOC695887, LONP2, M6PR, MAN1A1, MICALL1, MON1A, MON1B, MON2, MYO1C, NACA, NACAD, NBR1, NCF1, NEDD4, PEX1, PEX16, PEX6, PIK3R4, RAB3IP, RAB7A, RABGGTB, RTP1, RTP2, RTP3, RTP4,
RTP5, SCARB2, SEC61A1, SEC61B, SEC62, SEC63, SGTA, SGTB, SMURF1, SNX16, SPCS1, SPCS2, SPCS3, SQSTM1, SRP14, SRP19, SRP54, SRP68, SRP72, SRP9, SRPRA, SRPRB, SSR3, TRAM1, TRAM1L1,
TRAM2, UBL4A, VPS37A, VPS37B, VPS37C, VPS37D, VPS41, VPS53, VPS54, VPS8, YIF1B, ZDHHC1, ZDHHC12, ZDHHC14, ZDHHC15, ZDHHC18, ZDHHC19, ZDHHC2, ZDHHC20, ZDHHC21, ZDHHC22, ZDHHC23, ZDHHC24, ZDHHC3, ZDHHC4,
ZDHHC6, ZDHHC7, ZDHHC9, ZFAND2B, ZFAND6, ZFYVE16

Identifier: GO:0006605
Parent terms: is a establishment of protein localization
Child terms with annotated genes: protein targeting to membrane (65); protein targeting to vacuole (33); protein targeting to peroxisome (6); protein targeting to ER (33); protein targeting to Golgi apparatus (3)
